# cardioblast differentiation

Organism: Rattus norvegicus
Source: Gene Ontology annotations
Aspect: biological process
Evidence codes: IEA electronic annotation; ISO sequence orthology; ISS sequence or structural similarity

The process in which a relatively unspecialized mesodermal cell acquires the specialized structural and/or functional features of a cardioblast. A cardioblast is a cardiac precursor cell. It is a cell that has been committed to a cardiac fate, but will undergo more cell division rather than terminally differentiating.

Genes annotated directly (3):
- Eomes (eomesodermin): acts upstream of or within, ISO
- Tgfb2 (transforming growth factor, beta 2): involved in, ISS; ISO
- Ece2 (endothelin-converting enzyme 2): involved in, IEA

Further genes annotated to more specific terms (11):
- Grem1 (gremlin 1, DAN family BMP antagonist)
- Isl1 (ISL LIM homeobox 1)
- Myocd (myocardin)
- Notch1 (notch receptor 1)
- Nrg1 (neuregulin 1)
- Rbm10 (RNA binding motif protein 10)
- Rbpj (recombination signal binding protein for immunoglobulin kappa J region)
- Rest (RE1-silencing transcription factor)
- Srf (serum response factor)
- Tbx2 (T-box transcription factor 2)
- Tbxt (T-box transcription factor T)

Identifier: GO:0010002
Synonyms: cardiac precursor cell differentiation; cardioblast cell differentiation
Parent terms: is a cardiocyte differentiation; is a stem cell differentiation
Child terms with annotated genes: cardiac muscle cell myoblast differentiation (11)
